# glucose import in response to insulin stimulus

Organism: Mus musculus
Source: Gene Ontology annotations
Aspect: biological process
Evidence codes: IDA direct assay; IEA electronic annotation; IMP mutant phenotype; ISO sequence orthology

The directed movement of the hexose monosaccharide glucose into a cell as a result of an insulin stimulus.

Genes annotated directly (6):
- Sgcb (sarcoglycan, beta (dystrophin-associated glycoprotein)): acts upstream of or within, IMP PMID:19494113
- Slc27a1 (solute carrier family 27 (fatty acid transporter), member 1): involved in, IMP (part of adipocyte) PMID:23024797; IEA
- Slc27a4 (solute carrier family 27 (fatty acid transporter), member 4): involved in, IMP (part of adipocyte) PMID:23024797; IEA
- Slc2a4 (solute carrier family 2 (facilitated glucose transporter), member 4): acts upstream of or within, IDA PMID:26629404 | involved in, IDA PMID:26240143; ISO; IEA
- Trarg1 (trafficking regulator of GLUT4 (SLC2A4) 1): acts upstream of or within, IMP (occurs in adipocyte) PMID:26629404 | involved in, IDA PMID:26240143
- Zdhhc7 (zinc finger, DHHC domain containing 7): involved in, IMP PMID:28057756

Identifier: GO:0044381
Synonyms: cellular glucose import in response to insulin stimulus
Parent terms: is a D-glucose import across plasma membrane; part of cellular response to insulin stimulus
